microRNA set: positive regulation of epithelial to mesenchymal transition (GO:0010718)
Species: Homo sapiens
Database: miEAA, GO Annotations mature

microRNAs (4):
- hsa-miR-519d-3p
- hsa-miR-221-3p
- hsa-miR-21-5p
- hsa-miR-222-3p
